abnormal platelet atp level
Mus musculus (genes given as human orthologs), Harmonizome dataset MPO Gene-Phenotype Associations

anomaly in the amount of the major energy source adenosine triphosphate produced by dense bodies located in platelets (Mammalian Phenotype Ontology, MP_0009447)

Link: http://www.informatics.jax.org/searches/Phat.cgi?id=MP:0009447
Set type: phenotype
Association: gene-phenotype associations from phenotyping studies of knockout mice
Measurement: association by various assays depending on phenotype

Genes (9):
AP3B1, BLOC1S4, BLOC1S5, BLOC1S6, HPS1, HPS5, LYST, MPIG6B, RAB27A
